Accessory spleen
Homo sapiens, Enrichr library DisGeNET

Set type: genes associated with a disease
Resource: https://www.disgenet.org

Genes (9):
MYCN, ESCO2, CTBP1, LETM1, FGFRL1, CPLX1, HYLS1, MKS1, NSD2
